Set: Increased Myocardial Fiber Size MP:0004564
Species: Mus musculus
Database: Enrichr library MGI Mammalian Phenotype Level 4 2024
Set type: genes associated with a phenotype
Resource: http://www.informatics.jax.org/

Genes (49):
- Adam17 (a disintegrin and metallopeptidase domain 17)
- Cacna1c (calcium channel, voltage-dependent, L type, alpha 1C subunit)
- Cmtm3 (CKLF-like MARVEL transmembrane domain containing 3)
- Csrp2 (cysteine and glycine-rich protein 2)
- Csrp3 (cysteine and glycine-rich protein 3)
- Cyp11b1 (cytochrome P450, family 11, subfamily b, polypeptide 1)
- Dnm1l (dynamin 1-like)
- Dusp14 (dual specificity phosphatase 14)
- Epo (erythropoietin)
- Esr2 (estrogen receptor 2 (beta))
- Fam120b (family with sequence similarity 120, member B)
- Foxm1 (forkhead box M1)
- Gas2l3 (growth arrest-specific 2 like 3)
- Gata5 (GATA binding protein 5)
- Hbegf (heparin-binding EGF-like growth factor)
- Ier3 (immediate early response 3)
- Kcnj8 (potassium inwardly-rectifying channel, subfamily J, member 8)
- Klf15 (Kruppel-like transcription factor 15)
- Kras (Kras proto-oncogene, GTPase)
- Lama4 (laminin, alpha 4)
- Lamp2 (lysosomal-associated membrane protein 2)
- Lemd2 (LEM domain containing 2)
- Lep (leptin)
- Ltbp4 (latent transforming growth factor beta binding protein 4)
- Lztr1 (leucine-zipper-like transcriptional regulator, 1)
- Mir214 (microRNA 214)
- Mlip (muscular LMNA-interacting protein)
- Mybpc3 (myosin binding protein C, cardiac)
- Myh10 (myosin, heavy polypeptide 10, non-muscle)
- Myh6 (myosin, heavy polypeptide 6, cardiac muscle, alpha)
- Myl2 (myosin, light polypeptide 2, regulatory, cardiac, slow)
- Mylk3 (myosin light chain kinase 3)
- Nebl (nebulette)
- Nek6 (NIMA (never in mitosis gene a)-related expressed kinase 6)
- Pla2g4a (phospholipase A2, group IVA (cytosolic, calcium-dependent))
- Ptpn11 (protein tyrosine phosphatase, non-receptor type 11)
- Raf1 (Raf1 proto-oncogene, serine/threonine kinase)
- Rreb1 (ras responsive element binding protein 1)
- Scn5a (sodium channel, voltage-gated, type V, alpha)
- Sirt7 (sirtuin 7)
- Sod2 (superoxide dismutase 2, mitochondrial)
- Sos1 (SOS Ras/Rac guanine nucleotide exchange factor 1)
- Synm (synemin, intermediate filament protein)
- Ttn (titin)
- Uvrag (UV radiation resistance associated gene)
- Vav2 (vav guanine nucleotide exchange factor 2)
- Vegfa (vascular endothelial growth factor A)
- Xirp1 (xin actin-binding repeat containing 1)
- Xirp2 (xin actin-binding repeat containing 2)
